Organism: Homo sapiens
Source: DSigDB
Evidence: approved drug, PubChem bioassay activity

Targets (3):
- ESR1 (estrogen receptor 1): Potency 0.0601 uM; Potency 11.8832 uM
- ALPL (alkaline phosphatase, biomineralization associated): Ki 16.0 uM
- ABCB1 (ATP binding cassette subfamily B member 1)

Compound: Levamisole hydrochloride
